Organism: Gallus gallus
Source: Gene Ontology annotations
Aspect: biological process
Evidence codes: IEA electronic annotation

Genes annotated directly (1):
- DAPK1 (death-associated protein kinase 1): involved in, IEA

Further genes annotated to more specific terms (12):
- AHR1A (aryl hydrocarbon receptor 1 alpha)
- CRTAM (cytotoxic and regulatory T-cell molecule)
- FBXO38 (F-box protein 38)
- HRG (histidine rich glycoprotein)
- HSPD1 (heat shock protein family D (Hsp60) member 1)
- IL12A (interleukin 12A)
- IL12B (interleukin 12B)
- KLHL22 (kelch like family member 22)
- LAG3 (lymphocyte activating 3)
- UFL1 (UFM1 specific ligase 1)
- USP5 (ubiquitin specific peptidase 5)
- YWHAG (tyrosine 3-monooxygenase/tryptophan 5-monooxygenase activation protein gamma)

GO term: regulation of response to tumor cell
Any process that modulates the frequency, rate, or extent of a response to tumor cell.
Identifier: GO:0002834
Synonyms: regulation of response to tumour cell
Parent terms: is a regulation of response to biotic stimulus
Regulates: regulates response to tumor cell
Child terms with annotated genes: negative regulation of response to tumor cell (4); positive regulation of response to tumor cell (8); regulation of immune response to tumor cell (12)
